Relations of Homo sapiens ZHX3 in curated interaction databases, through Pathway Commons

ZHX3 interacts with ACTC1 (BioGRID) [PMID 30890647]; AR (IntAct/BioGRID) [PMID 33640491]; ATXN1 (IntAct/BioGRID) [PMID 16713569, 32814053]; ATXN3 (IntAct) [PMID 32814053]; BAG6 (IntAct) [PMID 32814053]; BRD3 (BioGRID) [PMID 30554943]; BRD4 (BioGRID) [PMID 32416067, 35987950]; CBX3 (BioGRID) [PMID 34079125]; COL26A1 (IntAct) [PMID 32814053]; CSNK2B (BioGRID) [PMID 35271311]; ECHDC2 (BioGRID) [PMID 33961781]; ESR2 (BioGRID) [PMID 29509190]; EWSR1 (BioGRID) [PMID 24999758]; GFAP (IntAct) [PMID 32814053]; H2BC10 (BioGRID) [PMID 34079125]; H2BC4 (BioGRID) [PMID 34079125]; H2BC6 (BioGRID) [PMID 34079125]; H2BC7 (BioGRID) [PMID 34079125]; H2BC8 (BioGRID) [PMID 34079125]; H3-3A (BioGRID) [PMID 36089195]; H3-3B (BioGRID) [PMID 36089195]; H3C1 (BioGRID) [PMID 36089195]; H3C10 (BioGRID) [PMID 36089195]; H3C11 (BioGRID) [PMID 36089195]; H3C12 (BioGRID) [PMID 36089195].
ZHX3 interacts with H3C2 (BioGRID) [PMID 36089195]; H3C3 (BioGRID) [PMID 36089195]; H3C4 (BioGRID) [PMID 36089195]; H3C6 (BioGRID) [PMID 36089195]; H3C7 (BioGRID) [PMID 36089195]; H3C8 (BioGRID) [PMID 36089195]; HDAC1 (BioGRID) [PMID 35271311]; HDAC2 (BioGRID) [PMID 35271311]; KLF11 (IntAct) [PMID 32814053]; KLF12 (IntAct/BioGRID) [PMID 35140242]; KLF3 (IntAct/BioGRID) [PMID 35140242]; MYC (BioGRID) [PMID 30415952]; NAA40 (BioGRID) [PMID 33916271]; NLK (IntAct/BioGRID) [PMID 21516116, 25416956, 32296183]; NR3C1 (BioGRID) [PMID 31182584]; NTAQ1 (IntAct/BioGRID) [PMID 28514442, 33961781]; PDIA6 (IntAct/BioGRID) [PMID 26186194, 28514442, 33961781]; RPL7A (IntAct/BioGRID) [PMID 30021884]; SH2D2A (IntAct/BioGRID) [PMID 25814554]; SMC5 (IntAct) [PMID 36373674]; SOX5 (IntAct/BioGRID) [PMID 35140242]; SOX6 (IntAct/BioGRID) [PMID 35140242]; SRF (IntAct) [PMID 35016035]; SWSAP1 (IntAct) [PMID 31665741]; TERF2IP (BioGRID) [PMID 34079125].
ZHX3 interacts with TFAP4 (BioGRID) [PMID 19505873]; TLK2 (IntAct) [PMID 33323470]; TRIM21 (BioGRID) [PMID 33440047]; VIRMA (BioGRID) [PMID 29507755]; YY1 (IntAct/BioGRID) [PMID 35140242]; ZHX1 (BioGRID) [PMID 12659632]; ZHX2 (BIND/BioGRID) [PMID 14659886].